Organism: Sus scrofa
Source: Gene Ontology annotations
Aspect: biological process
Evidence codes: IEA electronic annotation

Genes annotated directly (2):
- ADK (adenosine kinase): involved in, IEA
- ADA (adenosine deaminase): involved in, IEA

Further genes annotated to more specific terms (13):
NMNAT2, ADSS1, NMNAT1, SLC25A51, AMPD3, NMRK2, HPRT1, NMNAT3, DGUOK, ADSL, AMPD1, APRT, AMPD2

GO term: purine nucleotide salvage
Any process which produces a purine nucleotide from derivatives of it, without de novo synthesis.
Identifier: GO:0032261
Parent terms: is a purine nucleotide biosynthetic process; is a purine-containing compound salvage; is a nucleotide salvage
Child terms with annotated genes: NAD+ biosynthetic process via the salvage pathway (5); purine ribonucleotide salvage (9); purine deoxyribonucleotide salvage (1)
